# immunodeficiency 43

Organism: Xenopus laevis
Source: Alliance of Genome Resources disease annotations
Evidence codes: IEA electronic annotation

A primary immunodeficiency disease characterized by recurrent infections, reduced serum concentrations of immunoglobulin G and albumin due to rapid degradation of these proteins, abnormal renal or liver function, and excessive gastrointestinal protein that has material basis in homozygous or compound heterozygous mutation in B2M on chromosome 15q21.1.

Associated genes (2):
- b2m.L (beta-2-microglobulin L homeolog): implicated via orthology, IEA based on B2M (Hsa)
- b2m.S (beta-2-microglobulin S homeolog): implicated via orthology, IEA based on B2M (Hsa)

Identifier: DOID:0111981
Synonyms: B2M deficiency; BETA-2-MICROGLOBULIN DEFICIENCY; hypercatabolic hypoproteinemia; IMD43
Parent terms: is a autosomal recessive disease; is a primary immunodeficiency disease; is a inherited metabolic disorder
